MP:0010556 thin ventricle myocardium compact layer
Mus musculus, Enrichr library MGI Mammalian Phenotype 2017

Set type: genes associated with a phenotype

Genes (10):
Zfpm2, Foxp1, Ywhae, Gata4, Vegfa, Nprl3, Atp2a2, Mapk11, Sptbn1, Ep300
